Gene list: smooth endoplasmic reticulum part
Species: Homo sapiens
Database: Harmonizome dataset COMPARTMENTS Text-mining Protein Localization Evidence Scores
Description: Any constituent part of the smooth endoplasmic reticulum (also called smooth ER, or SER). (Gene Ontology, GO_0097425)
Set type: cellular component
Association: protein-cellular component associations from automated text-mining of biomedical literature
Measurement: association by text-mining

Genes (106):
IGF1, GHRH, INS, SMC5, PRL, SMCP, IGF2, FBXW10B, NSMCE2, CSH1, CSH2, TRH, PPFIA4, SMC6, PPFIA2, SMC2, PLPPR4, FGF1, FBXW10, HSD3B1, SST, PTGR1, GNRH1, SMC3, CYP21A2,
JPH3, YRDC, SERPINB8, RRAS, TRPC6, INSR, TRIM10, RRAS2, TRIM26, CYP11B2, TRIM15, GCG, STX17, MARCHF7, PURB, CARS1, NBPF8, ARTN, GH1, IGFBP1, UBE2G1, NCK1, FCER1A, LIN7A, FCER1G,
TTR, GH2, SNRNP40, SEC23B, CAMK4, TPP2, RYR1, TMBIM4, ADRA2A, MTTP, CSN3, GJB1, SDF4, GJB2, CALM3, CALM2, CALM1, RYR2, G6PC1, DNAH8, TH, ITPR1, ALDH3A2, UBE2G2, APOB,
CALB2, ACHE, CALB1, DPAGT1, EPHX1, PYGB, PYGL, PYGM, HM13, SEC13, GSS, TRDN, HBD, JAG2, MX1, CALR, PLA2G2A, PGRMC1, SREBF2, AQP1, HSPA5, DECR1, HBB, CANX, CA4,
ANPEP, EEF2, NPM1, NUCLEOLIN, PPFIA3, MUL1
